Organism: Homo sapiens
Source: Harmonizome dataset TargetScan Predicted Conserved microRNA Targets
Set type: microRNA
Association: target gene-microRNA associations predicted using conserved miRNA seed sequences
Measurement: association by computational motif search

Genes (46):
- PPFIA3 (PPFI scaffold protein A3)
- SLC39A7 (solute carrier family 39 member 7)
- SYNGAP1 (synaptic Ras GTPase activating protein 1)
- PAX2 (paired box 2)
- GRIN1 (glutamate ionotropic receptor NMDA type subunit 1)
- ALX4 (ALX homeobox 4)
- BBC3 (BCL2 binding component 3)
- KRTAP4-4 (keratin associated protein 4-4)
- CDK5R2 (cyclin dependent kinase 5 regulatory subunit 2)
- POLR2F (RNA polymerase II, I and III subunit F)
- FXYD7 (FXYD domain containing ion transport regulator 7)
- AK1 (adenylate kinase 1)
- AGAP2 (ArfGAP with GTPase domain, ankyrin repeat and PH domain 2)
- TLX3 (T cell leukemia homeobox 3)
- PIK3R2 (phosphoinositide-3-kinase regulatory subunit 2)
- SCRT1 (scratch family transcriptional repressor 1)
- ZNF827 (zinc finger protein 827)
- HOXC10 (homeobox C10)
- CYP4F22 (cytochrome P450 family 4 subfamily F member 22)
- ISOC2 (isochorismatase domain containing 2)
- NRGN (neurogranin)
- CCDC97 (coiled-coil domain containing 97)
- ZNF385A (zinc finger protein 385A)
- NFIX (nuclear factor I X)
- LINC01465 (long independently transcribed non-coding RNA 1465)
- NBEAL2 (neurobeachin like 2)
- SBF1 (SET binding factor 1)
- NXPE3 (neurexophilin and PC-esterase domain family member 3)
- NCOR2 (nuclear receptor corepressor 2)
- SOX3 (SRY-box transcription factor 3)
- TGFB1 (transforming growth factor beta 1)
- CARM1 (coactivator associated arginine methyltransferase 1)
- CADM3 (cell adhesion molecule 3)
- THTPA (thiamine triphosphatase)
- MICOS10 (mitochondrial contact site and cristae organizing system subunit 10)
- KLLN (killin, p53 regulated DNA replication inhibitor)
- SDF4 (stromal cell derived factor 4)
- MARVELD1 (MARVEL domain containing 1)
- IER5L (immediate early response 5 like)
- NEUROD2 (neuronal differentiation 2)
- AAK1 (AP2 associated kinase 1)
- C10orf55 (chromosome 10 putative open reading frame 55)
- SOX12 (SRY-box transcription factor 12)
- ZIC1 (Zic family zinc finger 1)
- ZBTB7B (zinc finger and BTB domain containing 7B)
- TRAF3 (TNF receptor associated factor 3)

Gene list: hsa-miR-3196
Link: http://www.targetscan.org/cgi-bin/targetscan/vert_70/targetscan.cgi?mirg=hsa-miR-3196
